Cell type: Prg4pos fap cells, Skeletal muscle
Species: Homo sapiens
Database: singleCellBase
Papers: Single-cell transcriptional profiles in human skeletal muscle
Tissue: Skeletal muscle

Markers, PMID 31937892 (3):
FBN1, PCOLCE2, PRG4
